Organism: Homo sapiens
Source: MSigDB 2026.2.Hs, GO molecular function

Members (14):
- ACOT2 (acyl-CoA thioesterase 2)
- OLAH (oleoyl-ACP hydrolase)
- ACOT11 (acyl-CoA thioesterase 11)
- ACAA2 (acetyl-CoA acyltransferase 2)
- ACOT7 (acyl-CoA thioesterase 7)
- ACOT4 (acyl-CoA thioesterase 4)
- ACOT1 (acyl-CoA thioesterase 1)
- BAAT (bile acid-CoA:amino acid N-acyltransferase)
- MBLAC2 (metallo-beta-lactamase domain containing 2)
- THEM4 (thioesterase superfamily member 4)
- ACOT8 (acyl-CoA thioesterase 8)
- ACOT13 (acyl-CoA thioesterase 13)
- ACOT12 (acyl-CoA thioesterase 12)
- ACOT9 (acyl-CoA thioesterase 9)

Gene list: GOMF_MEDIUM_CHAIN_FATTY_ACYL_COA_HYDROLASE_ACTIVITY
medium-chain fatty acyl-CoA hydrolase activity
Exact source: GO:0052815
